Cell type: Granulocyte, Bone marrow
Species: Homo sapiens
Database: CellMarker 2.0
Cell Ontology: CL:0000094
Papers: The Transition from Quiescent to Activated States in Human Hematopoietic Stem Cells Is Governed by Dynamic 3D Genome Reorganization. Cell stem cell 2020 (PMID 33242413)
Tissue: Bone marrow
Condition: normal

Marker genes (2):
- CD14 (CD14 molecule): experiment (PMID 33242413)
- FUT4 (fucosyltransferase 4): reported as CD15; experiment (PMID 33242413)
